Odocoileus hemionus: curated Gene Ontology annotations
Source: UniProt-GOA
Evidence codes: ISS sequence or structural similarity

Golgi apparatus (cellular component, GO:0005794)
- PRNP (Major prion protein): located in, ISS

membrane raft (cellular component, GO:0045121)
- PRNP: colocalizes with, ISS

mitochondrial inner membrane (cellular component, GO:0005743)
- MT-CYB (Cytochrome b): located in, ISS

plasma membrane (cellular component, GO:0005886)
- PRNP: located in, ISS

copper ion binding (molecular function, GO:0005507)
- PRNP: enables, ISS
